Gene set: PMC11046940__F2
Species: Homo sapiens
Database: Harmonizome dataset PFOCR Pathway Figure Associations 2024
Description: Mechanisms by which autophagy modulation affects chemosensitivity are multifaceted and involve multiple signaling pathways (Pathway Figure Optical Character Recognition, )
Study: PMC11046940
Link: https://pfocr.wikipathways.org/figures/PMC11046940__F2.html
Set type: pathway
Association: protein-pathway associations extracted from figures in published literature
Measurement: association by literature curation

Genes (12):
ATG10, ATG101, ATG12, ATG13, ATG16L1, ATG3, ATG5, ATG7, MLST8, SQSTM1, ULK1, ULK2
